Organism: Homo sapiens
Source: Probes & Drugs

Targets (4):
- MAPK1 (mitogen-activated protein kinase 1): biochemical pActivity 6.8
- L3MBTL1 (L3MBTL histone methyl-lysine binding protein 1): biochemical pActivity 6.1
- NPC1 (NPC intracellular cholesterol transporter 1): biochemical pActivity 5.6
- RAB9A (RAB9A, member RAS oncogene family): biochemical pActivity 5.55

Compound: WAY-328124
